Organism: Homo sapiens
Source: miEAA, miRTarBase mature

microRNAs (1):
- hsa-miR-542-5p

microRNA set: GRIN3A
